Disease: pituitary adenoma
Species: Xenopus laevis
Database: Alliance of Genome Resources disease annotations
Description: A pituitary gland benign neoplasm that derives from glandular epithelial cells.
Identifier: DOID:3829
Synonyms: adenoma of the pituitary gland; pituitary adenomas; pituitary gland adenoma
Parent terms: is a pituitary gland benign neoplasm; is a adenoma
Child terms with annotated genes: pituitary adenoma 5 (2); pituitary adenoma 1 (1); pituitary adenoma 3 (2); functioning pituitary adenoma (21)
Evidence codes: IEA electronic annotation

Associated genes (1):
- avpr1b.S (arginine vasopressin receptor 1B S homeolog): marker via orthology, IEA based on AVPR1B (Hsa)

Further genes annotated to more specific terms (25):
- aip.L (aryl hydrocarbon receptor interacting protein L homeolog)
- bmp4.L (bone morphogenetic protein 4 L homeolog)
- bmp4.S (bone morphogenetic protein 4 S homeolog)
- cdh23.L (cadherin-related 23 L homeolog)
- cdh23.S (cadherin-related 23 S homeolog)
- cdkn1a.L (cyclin-dependent kinase inhibitor 1A L homeolog)
- cdkn1a.S (cyclin-dependent kinase inhibitor 1A S homeolog)
- cebpd.L (CCAAT enhancer binding protein delta L homeolog)
- cebpd.S (CCAAT enhancer binding protein delta S homeolog)
- egfr.L (epidermal growth factor receptor L homeolog)
- egfr.S (epidermal growth factor receptor S homeolog)
- gnas.L (GNAS complex locus L homeolog)
- gnas.S (GNAS complex locus S homeolog)
- gpr101.L (G protein-coupled receptor 101 L homeolog)
- gpr101.S (G protein-coupled receptor 101 S homeolog)
- hpgd.L (15-hydroxyprostaglandin dehydrogenase L homeolog)
- hpgd.S (15-hydroxyprostaglandin dehydrogenase S homeolog)
- prl.2.L (prolactin, gene 2 L homeolog)
- prl.2.S (prolactin, gene 2 S homeolog)
- prl.L (prolactin, gene 1 L homeolog)
- prl.S (prolactin, gene 1 S homeolog)
- ptgs2.L (prostaglandin-endoperoxide synthase 2 L homeolog)
- ptgs2.S (prostaglandin-endoperoxide synthase 2S homeolog)
- usp8.L (ubiquitin specific peptidase 8 L homeolog)
- usp8.S (ubiquitin specific peptidase 8 S homeolog)
